Organism: Homo sapiens
Source: Enrichr library BioPlex 2017
Set type: proteins that physically interact with the named protein or belong to its complex
Resource: http://bioplex.hms.harvard.edu/

Genes (33):
CCNC, CDK16, CDK19, HSP90AA5P, LZIC, MED1, MED10, MED12, MED12L, MED13, MED13L, MED14, MED15, MED16, MED17, MED18, MED19, MED20, MED21, MED22, MED23, MED24, MED25, MED27, MED28,
MED29, MED30, MED4, MED6, MED7, MED8, MED9, PPP1R12A

Gene set: CDK8
